PMC7299312-pgen.1008601.s013.xlsx-UP E P NUP Endo 1 EndoIV-Unnamed 7
Homo sapiens, Enrichr library Rummagene signatures

Study: PMC7299312
Set type: gene sets mined from supplementary tables of open-access papers
Resource: https://rummagene.com/

Labelled up (39):
DERL1 RNF182 SFMBT2 DAPK1 MFSD6 AKAP13 TCEAL5 MYADM IGFBP3 SRD5A3 CTSL TCEAL3 CTSV KCNK6 CHST7 DSEL HIPK3 EMILIN2 ALOX5AP MATN2 ROR2 EBF1 EMP3 LRPAP1 SULF2
ARHGAP42 SEMA6A RHOU B4GALT5 BMAL1 PXYLP1 DISP1 PRXL2A PDPN ID4 ATP2B4 TPST1 BASP1 PRDX4
